# PR-DUB complex

Organism: Sus scrofa
Source: Gene Ontology annotations
Aspect: cellular component
Evidence codes: IBA biological aspect of ancestor

A multimeric protein complex that removes monoubiquitin from histone H2A. In Drosophila and mammals, the core of the complex is composed of Calypso/BAP1 and Asx/ASXL1, respectively.

Genes annotated directly (2):
- ASXL2 (ASXL transcriptional regulator 2): part of, IBA
- ASXL3 (ASXL transcriptional regulator 3): part of, IBA

Identifier: GO:0035517
Synonyms: Polycomb repressive deubiquitinase complex
Parent terms: is a PcG protein complex
